Organism: Homo sapiens
Source: ChEA3 tissue library, all tissues
Content: genes co-expressed with the factor in samples of this tissue

Co-expressed genes (300):
NUFIP2, TRAPPC10, RNF169, SMCHD1, SP1, BIRC6, RESF1, ZDHHC20, BACH1, ATP11B, SF3B1, TRIP12, DDX17, OSBPL8, PCNX1, EIF4B, MCL1, USP24, NIN, PPP4R3A, MEX3C, MED13L, PTAR1, MED13, CNOT1,
ARL5B, SMG1, NUP153, PTBP3, WDR26, KDM7A, KDM3B, ERBIN, DOCK11, AHCTF1, HNRNPU, PANK3, PELI1, XPO1, RBM12, ATM, TRA2B, DOCK2, RANBP2, TOPBP1, GNA13, STRN, MAP3K2, PICALM, NR2C2,
DHX9, MAP3K1, ACTR2, MBNL1, UHMK1, WAPL, CAPRIN1, UBR5, HECTD1, LRRK2, TLR1, UTRN, HIPK1, SSH2, TLR4, PLCG2, TCF20, SORL1, SETP9, DHX15, FAM13B, BLTP1, TASOR2, STK4, DDX3X,
IGF2R, PTPRC, SCAF8, HNRNPK, SFPQ, SPG11, RIC1, PIK3CA, TET3, EIF4G2, UBQLN1, USP34, PLXNC1, RELCH, PRKAA1, NSD1, SMCR8, OGT, AC013264.1, ZC3H11A, RP11-488L18.4, ZBED6, KLF13, NOTCH2, CREBZF,
USP15, PPP4R3B, TMPO, APAF1, RP11-225N10.3, JMJD1C, SLK, PPP4R2, RNF149, SPOPL, WASHC4, RALGAPB, ICE1, DDX6, TM9SF3, DYRK1A, ZFP91, PDS5A, HIPK3, TET2, DMXL2, AHNAK, LNPEP, TNKS2, PIK3CG,
ESYT2, SLC6A6, YOD1, ACTR3, UGGT1, SLC12A6, DOCK8, VPS13C, RBM39, LYN, NUP58, PBX2, ELK4, CDKN1B, ANKRD50, RPS2P41, ZNF24, SNX18, KHNYN, SPCS3, MARF1, MSL2, CSDE1, DYRK2, KDM3A,
AGFG1, RELL1, TLR6, ARFGEF2, EPB41, LMNB1, GPBP1L1, TNPO1, KDM2A, UBP1, IQGAP1, HAPSTR1, HERC1, RCOR1, FBXL5, LYST, CBL, NUP98, KIF5B, ZNF217, MACF1, MIB1, RBL2, CTSS, NUP205,
RBM27, IGKJ3, GABPA, ZNF267, ADAR, TMEM123, EPC2, OGFRL1, FAM91A1, MYCBP2, NAMPT, RAD23B, IGKV1-39, HELZ, AFF4, LRPPRC, UBR4, IGHV3-30, DIDO1, MAPK14, BTAF1, CLTC, NRAS, AKAP13, CHD1,
FBXL3, CPD, ARL5A, RLIM, IPO7, CANX, AGTPBP1, DMXL1, TCP11L2, BLTP2, SRSF1, KAT6A, SLC38A1, STT3B, CEP350, STAG1, IPMK, TRRAP, GTF2I, TLR8, G3BP2, PRKDC, MBOAT1, ARHGAP30, VNN2,
AC093162.5, LBR, MIER3, BRWD3, SMARCA5, TPT1, FGL2, SAMD9, NIBAN1, GCA, FUBP1, STK26, RBM12B, PIKFYVE, LRBA, EP300, PLEKHF2, VCPIP1, TPR, ATXN1L, IKZF1, PARP4, LCP1, JAK2, FYTTD1,
AP1G1, GPCPD1, IGHV3-33, CMTM6, ZKSCAN8, SMAD4, OPA1, MTPN, TXNIP, POLR2B, ZNF451, SOS2, USP32, IRAK3, TRANK1, UBR2, BMP2K, DDX60L, RASSF2, MXD1, RBM15, WDR82, FBXO38, PCF11, XRN1,
ZBTB44, ITPR2, TUT7, CHD2, MORC3, CLINT1, HECA, WNK1, RAD21, ANAPC1, TMEM14EP, ITSN2, FHIP2A, CYTH1, MTND5P2, NIPBL, YME1L1, ALMS1, ROCK1, SCAF11, FRYL, LIPN, MBNL3, NCF2, NRSN1

Transcription factor: SP3 (Sp3 transcription factor)
